Organism: Homo sapiens
Source: DrugCentral

Targets (6):
- MMP9 (matrix metallopeptidase 9): pIC50 4.66; enzyme
- PTGS2 (prostaglandin-endoperoxide synthase 2): pIC50 4.7; enzyme
- PTPN7 (protein tyrosine phosphatase non-receptor type 7): pIC50 6.04; enzyme
- SLC22A11 (solute carrier family 22 member 11): inhibitor; pKi 6.7; transporter
- SLC22A8 (solute carrier family 22 member 8): inhibitor; pIC50 7.59; transporter
- SSTR4 (somatostatin receptor 4): pIC50 4.4; gpcr

Compound: cefalotin
